c-Ets-1 p54
Homo sapiens, Harmonizome dataset MotifMap Predicted Transcription Factor Targets

Set type: transcription factor
Association: target gene-transcription factor associations predicted using known transcription factor binding site motifs
Measurement: association by computational motif search

Genes (12):
ARPC2, ARPC5L, BAG4, FBXO36, GOSR2, MAPRE1, NMNAT1, PFN1, RRAGA, ZFP3, ZNF408, ZNF687
